GO term: beta-1 adrenergic receptor binding
Species: Xenopus tropicalis
Database: Gene Ontology annotations
Description: Binding to a beta-1 adrenergic receptor.
Identifier: GO:0031697
Parent terms: is a adrenergic receptor binding
Aspect: molecular function
Evidence codes: IBA biological aspect of ancestor

Genes annotated directly (1):
- magi2 (membrane associated guanylate kinase, WW and PDZ domain containing 2): enables, IBA
